endothelial cell proliferation
Mus musculus, miEAA, miRPathDB GO Biological process mature

microRNAs (2):
mmu-miR-33-5p, mmu-miR-501-5p
